3-methylcrotonyl-CoA carboxylase 2 deficiency
Caenorhabditis elegans, Alliance of Genome Resources disease annotations

A 3-Methylcrotonyl-CoA carboxylase deficiency that has material basis in homozygous or compound heterozygous mutation in the gene encoding the beta subunit of 3-methylcrotonyl-CoA carboxylase on chromosome 5q13.

Identifier: DOID:0080580
Synonyms: 3 alpha methylcrotonyl-coa carboxylase 2 deficiency; 3 alpha methylcrotonylglycinuria 2; 3-methylcrotonylglycinuria II; MCC2D; MCC2 deficiency; MCCC2-RELATED DISORDER
Parent terms: is a 3-methylcrotonyl-CoA carboxylase deficiency
Evidence codes: IEA electronic annotation

Associated genes (1):
- mccc-2 (putative methylcrotonoyl-CoA carboxylase beta chain, mitochondrial): implicated via orthology, IEA based on MCCC2 (Hsa), Mccc2 (Dme)
